Transcription factor: TWIST1 (twist family bHLH transcription factor 1)
Species: Homo sapiens
Database: ChEA3 tissue library, pancreas
Content: genes co-expressed with the factor in samples of this tissue

Co-expressed genes (300):
HS3ST3A1, RBPJ, MYO3B, MAPKBP1, RP11-703I16.3, PDGFA, USF1, HNRNPA1P47, RPL4P1, HS3ST3B1, CDC42SE1, OR7E35P, PCNX2, ZNF578, MTND4P13, GPR85, RP11-382J24.2, WIF1, BRD7P1, RP11-534I8.1, DCUN1D3, RP11-480O10.2, UBE2HP1, PPP1R12BP1, MTATP8P2,
VN1R8P, RP11-329N22.2, RP11-548N1.1, KXD1, PRAMEF17, RP11-159K7.1, RP5-964H19.2, RP6-159A1.2, CDY7P, GBP1P1, AC004386.4, SEC63P2, RPS3AP46, RPL7AP69, PPM1N, AC025263.3, RP11-266E8.2, RPS5P7, OR7E55P, GNAQP1, LMO3, PSMC1P3, RP11-638L3.4, CTD-2299E8.1, MSX1,
AK6P2, OR7E21P, ZNF736P11Y, EMX2, SLC25A48, MTHFD2P1, RP11-307L3.2, RP3-455H14.1, RP13-383K5.4, RP5-928E24.4, HMGN1P14, KRTAP5-4, OR2H2, RP11-1217F2.22, LARP1BP1, AC008686.1, PPP1R2B, SCUBE1, CYCSP35, CTD-2062F14.2, FARSBP1, RPL22P18, RP11-420K14.1, MYOG, RP11-43P5.1,
RP11-350G24.2, AC091493.1, RP11-309P22.1, CTD-3233P19.8, RHD, ERBB4, SLC35G3, DNAJB5P1, OR7E148P, CTAGE12P, OR8B5P, RP11-104C4.6, RPGRIP1, MARK2P8, RP11-66N5.2, ZNF688, RP11-472B18.1, GCM1, RP11-93O17.2, RPS2P45, HTATSF1P1, SDAD1P2, FGF8, ZNF72BP, GRM3,
AC090453.1, TPT1P11, EFR3B, RP11-531F16.3, IMPDH1P6, CELF5, RP11-532L16.1, RP11-364M6.1, TPT1P12, MTND2P40, DASS-23B5.1, RP11-342F17.2, ZNF66, UBTFL9, TSPY5P, UBE2NL, OTUD4P1, VEZF1P1, CDH13, CD3G, RP11-113I24.1, ERHP1, MTND1P14, CDKL1, SULT1A1,
NDUFB4P2, RPL23AP19, RP4-775C13.1, RP11-628J14.1, AC073264.10, FUCA1P1, RPS20P35, ABC7-42418200C9.1, ZNF92P2, MTND5P21, CMB9-14B22.1, ZNF284, SYCP3, RPL6P21, CT55, RP1-292B18.1, NIFKP4, RP11-494M8.1, SDHCP4, SHLD2P2, SDC3, IFNL3P1, CCNDBP1, CRB1, AC010733.5,
RP11-883G10.1, LYPD4, TUBB4BP7, OPRK1, CIBAR1P1, SERBP1P1, RP3-341D10.1, NPM1P11, AC004938.5, TBR1, UBTFL11, SLC13A1, ADRB1, RP11-347H15.2, RP11-451G4.2, KB-1980E6.2, MYADML, ALG14, HNRNPA1P28, KRT16P6, CSF2RA, RP11-21G15.1, NPM1P14, FAM110D, SALL3,
SFI1, CTD-2538A21.1, RP11-503N18.5, YWHAQP7, KLLN, HMGB3P5, RP11-473P24.2, TTC39C, AC073055.2, WNT3, RPS3AP5, ZNF723, KRT14, EEF1GP3, SRGAP2B, RP4-673D20.6, AC017078.1, OR4G3P, RP11-474L11.5, DDX6P2, PGBD4, INTS6, RPL7P36, MYL2, SVIL2P,
SHCBP1L, GDPGP1, CGB5, FGF18, RP11-129B9.1, CGB3, CNR2, RPS6P21, RP11-354K4.1, GTF2IRD2P1, NT5C3AP1, RP4-791C19.1, RP6-191P20.3, TEX56P, ARIH1, TMEM239, LRRC37A, CCNL2P1, RP11-163G10.2, FAM76A, RPL7AP31, PDPN, RP11-792A8.3, AKAP17BP, EYA1,
YWHAZP3, PPIL6, GOLGA6L2, RNASEH2B, RP5-994D16.11, DLX6, RHOXF2B, BCDIN3D, MS4A10, AC015688.3, STAR, RAD51AP1P1, RP11-608O8.2, MIR9-1HG, RP11-349N19.2, ZNF849P, RP11-39C10.1, AICDA, EIF2S2P5, GLDN, NAP1L1P2, MS4A2, BAG4, ZNF733P, SPMIP2,
SCRG1, PGK1P2, HNRNPA1P23, CD47, KLHL34, EDN2, ST13P3, RP11-383G6.4, B4GALT1, RP11-613H2.2, RP11-112N23.1, IBA57, MARVELD2, FOXG1, LILRA5, ENO4, ZNF519P3, AC108039.1, GSTA9P, RP11-256K7.1, CNDP1, ELAVL3, RP1-34L19.1, CFAP53, GAN,
NOX4, CSRP3, ZNF414, RP11-466F5.9, OFD1P17, RPL7AP64, CACNG2, SLC60A2P1, RP11-359H18.2, PMS2P5, ADNP, HSP90AB3P, BNIP3P8, ZNF285, RP11-462L8.2, CCT8P1, RP11-631M6.3, AFMID, MTND5P29, ZNF680P1, NDUFAF4P2, ZNF736P1Y, USP44, MDGA2, GPATCH2
